# PMC9338531-13046 2022 2445 MOESM18 ESM.xlsx-AASE U87MG KD-GeneID AR

Organism: Homo sapiens
Source: Enrichr library Rummagene transcription factors
Set type: gene sets mined from supplementary tables of open-access papers
Resource: https://rummagene.com/

Genes (797):
AAR2, AASDH, ABCC4, ABI3BP, ABL2, ABLIM3, ACLY, ACOT8, ACOX1, ACTN1, ACTR3, ADAM15, ADCY8, ADD1, ADD3, ADGRB2, ADGRE2, ADGRE5, ADRA1B, ADRM1, AIG1, AKAP11, AKR1B1, ALDOA, ALKBH6,
AMPH, ANK2, ANKRD11, ANKS6, ANXA1, ANXA5, AOPEP, AP1B1, AP1G1, AP2M1, APLP1, APLP2, ARAP3, ARFGEF2, ARHGAP19, ARHGAP26, ARHGEF7, ARID3B, ASAH1, ASAP2, ASXL1, ATF2, ATF4, ATOSA, ATP13A3,
ATP1B3, ATP2C1, ATP5F1C, ATP5MK, ATXN1, ATXN2L, AXIN1, AZIN1, AZIN2, BAP1, BBS1, BCLAF1, BEST3, BEX3, BIN1, BIRC6, BLOC1S6, BMP1, BMP2K, BMPR2, BNIP2, BOD1L1, BORA, BRD8, BRF1,
BTG3, BUD23, CA12, CA9, CABIN1, CACNA1C, CACNB3, CACNB4, CACNG7, CADPS, CALM2, CALU, CAMTA2, CANT1, CAPG, CAPRIN2, CASK, CAST, CCDC125, CCDC14, CCDC159, CCDC24, CCDC66, CCDC88A, CCNK,
CCNY, CCSER2, CD151, CD44, CD46, CD47, CDAN1, CDC25C, CDCA7L, CDH13, CDHR3, CDK11A, CDK11B, CDK16, CDK5RAP3, CDKL5, CDYL, CENPQ, CEP152, CEP164, CEP44, CEP70, CFL1, CHD3, CHD4,
CIRBP, CIT, CLDN12, CLIP1, CLK4, CLSTN1, CMTM7, CNBP, CNN2, CNOT2, COL12A1, COL16A1, COL6A3, COPZ2, CPLANE1, CPNE1, CPNE3, CRAMP1, CRELD2, CSDE1, CSF2RA, CSMD2, CSNK1D, CSNK2A1, CSNK2A3,
CTBS, CTNNB1, CTNS, CTPS1, CTSB, CWC27, CYBC1, CYLD, CZIB, DALRD3, DAP3, DAZAP1, DBF4, DCAF7, DCLK2, DCTN1, DCUN1D4, DDX11, DDX11L8, DDX12P, DDX39A, DDX5, DEDD2, DEPDC5, DGCR8,
DGKA, DGKQ, DGKZ, DGUOK, DIAPH3, DLG1, DLG3, DNAJC19, DNAJC2, DNAJC4, DNM1, DNM2, DOCK1, DOCK3, DOCK9, DOK2, DOT1L, DPCD, DPF2, DPH7, DPM1, DPY19L2, DPY19L2P1, DPY19L2P2, DPYD,
DRC4, DRC8, DST, DVL1, DVL1P1, DYNC1H1, DYNC1I2, DYNLRB1, ECM2, ECT2, EEF1B2, EEF1D, EFCAB3, EGFL8, EHBP1, EIF3I, EIF4A2, EIF4G3, EIF4H, ELAPOR1, ELOF1, ELOVL1, ELP2, ELP3, EML4,
EML5, ENAH, ENDOV, ENOX2, EPB41, EPB41L1, EPB41L2, EPOR, EPS8L2, ERBIN, ESYT2, ETHE1, EVC, FAAP20, FAM114A1, FAM135A, FAM168A, FAM193B, FAM20C, FAM219B, FARSA, FASTK, FBLIM1, FCSK, FEZ2,
FGFR1, FGFR1OP2, FGGY, FHIP2A, FIBCD1, FIS1, FIZ1, FKBP10, FLNA, FLNB, FMR1, FN1, FOSL2, FUT8, FXR1, FZR1, GALNT7, GAPVD1, GATAD2A, GATD1, GCLC, GCOM1, GDPD5, GGA3, GGT7,
GIPC1, GNS, GOLGA2, GOLGA4, GOLM2, GORASP1, GPS1, GPSM2, GRHPR, GSTZ1, GTF2H2, GTF2H2C, GTF2H2C_2, GTF2IRD1, H2AZ2, HARS1, HAS1, HCFC1R1, HDAC3, HM13, HMGCS1, HMGN1, HNMT, HNRNPC, HNRNPCL1,
HNRNPCL2, HNRNPCL4, HNRNPH1, HNRNPLL, HNRNPM, HPS1, HSD3B7, HSP90AB1, HSP90AB3P, HTT, HUS1, IARS1, IDH3G, IFI27, IFI27L1, IFI27L2, IFI44L, IFT122, IFT172, IFT22, IL16, IL24, IL31RA, IMPDH2, ING4,
INPP5E, INTS11, IRF1, ISOC2, ISYNA1, ITGA7, ITGB1, ITPRID2, JMJD7-PLA2G4B, KCNG1, KCNMA1, KCTD17, KDM5C, KIAA0319L, KIAA0586, KIAA1217, KIF13A, KIF1B, KIF20B, KIF21A, KIF22, KIF23, KIFC3, KIZ, KLC1,
KLHL5, KMT2A, KTN1, L3MBTL2, LAMA5, LARGE1, LAT, LCOR, LCORL, LETMD1, LGALS1, LGALS3, LIMA1, LIN9, LMLN, LRP2BP, LRRC20, LRRFIP1, LRRFIP2, LRRTM4, LTBP3, LUC7L, MACF1, MACROH2A1, MAEA,
MAGI1, MAGI2, MAMDC4, MANBAL, MAP2, MAP4, MAP4K4, MARF1, MARK2, MARK3, MARS1, MBNL1, MBOAT7, MCM3AP, MCTP1, MDM4, MECR, MEF2D, MET, MFAP2, MGA, MGST1, MICAL2, MICALL1, MIGA2,
MINK1, MITF, MKRN1, MKRN4P, MLH3, MMP19, MNDA, MORF4L1, MPRIP, MRPL3, MRPS28, MRPS33, MRPS5, MSANTD3, MSTO1, MTA1, MTA2, MTCL2, MTMR2, MTSS2, MYH9, MYL12A, MYL12B, MYL6, MYL6B,
MYL9, MYO18A, MYO1B, MYO9A, MYOF, MYZAP, NAALAD2, NABP1, NADK2, NADSYN1, NAGK, NAP1L4, NAPA, NAV1, NAXD, NCK1, NCOA6, NCOR2, NDUFA6, NDUFV3, NELFCD, NELFE, NEURL1B, NFASC, NFATC2,
NFKBID, NFYA, NGLY1, NID2, NIN, NIPAL3, NKTR, NOTCH2, NPTN, NR1H3, NR2C2, NT5E, NUCB2, NUMA1, NUMB, NUP85, NXF1, ODF2L, ORC3, OSBP2, OSBPL3, OSBPL6, OXSR1, P4HA1, P4HA2,
PABIR3, PALB2, PAM, PAN2, PARD3, PARP6, PARP9, PBRM1, PBX4, PDCD5, PDLIM5, PDSS2, PEA15, PEX2, PFDN1, PFDN5, PFKL, PFKP, PFN2, PGAP2, PHACTR4, PHF14, PHF21A, PHOSPHO1, PHRF1,
PICALM, PIGF, PIN4, PKM, PLA2G4B, PLAUR, PLCB4, PLD3, PLEKHA1, PLEKHA4, PLEKHA6, PLEKHG2, PLEKHM2, PLPP1, PLXDC1, PLXNA3, PLXNB2, PNISR, PNPLA6, POGZ, POLB, POLD2, POLD4, POLR2M, POLR3H,
POMGNT1, POMT1, POMT2, POP4, POU2F2, PPDPF, PPFIBP1, PPHLN1, PPIP5K1, PPIP5K2, PPOX, PPP4R3A, PRDM8, PRKAB2, PRKAR1A, PRMT2, PRPF40A, PRUNE2, PRXL2B, PSAP, PSMB3, PSMG1, PSRC1, PTK2, PTPRH,
PTPRU, PYHIN1, PYROXD2, RAB22A, RAB27A, RAB27B, RAD51D, RAI14, RALGAPA1, RALY, RANBP3, RANGRF, RAPGEF1, RAPGEF2, RAPGEF6, RAPGEFL1, RC3H2, REPIN1, REV3L, REXO2, RFESD, RFX5, RGL3, RHOC, RHOQ,
RHOT1, RMND5B, RNF121, RNF123, RNF14, RNF217, RNPEP, ROBO1, ROGDI, RPAIN, RPL10A, RPL36, RPL7A, RPLP0, RPLP0P6, RPN2, RPP14, RPS15A, RPS24, RPS27L, RPS6, RSRC2, RSRP1, RUSC1, RUSC2,
RUVBL2, RWDD1, RWDD2B, S100A4, S100A6, SAP30BP, SBF1, SBNO2, SCAMP2, SCN2A, SCN3A, SEC16A, SEC22B, SEC22C, SEC24B, SECISBP2, SELENOH, SELENON, SEPTIN2, SERHL, SERHL2, SERPINE1, SETDB1, SEZ6L2, SF3B3,
SFXN3, SGCE, SH2B1, SH3D19, SHFL, SHTN1, SIN3B, SIRT3, SLC10A7, SLC11A2, SLC14A1, SLC25A19, SLC25A36, SLC35F4, SLC38A7, SLC39A9, SLC7A6, SLCO1B1, SLCO1B3, SLCO1B7, SLMAP, SMC2, SMPD4, SMYD5, SNRNP70,
SNX11, SORBS2, SPAG4, SPATA18, SPIRE1, SPNS1, SPTAN1, SREBF1, SRRM2, SRSF10, SSBP3, SSR2, SSRP1, SSX2IP, ST7, STAT2, STAT6, STAU1, STK11, STK25, STK40, STRAP, STRN3, STX16, STX2,
STXBP2, SUCO, SUGP2, SUN1, SUN2, SVIP, SYNC, SYNE1, SYNGR2, SYNJ2, SYNRG, SYTL2, SZT2, TAGLN2, TANC2, TANGO2, TAPT1, TASOR2, TBC1D1, TBC1D5, TBC1D8, TCF25, TCF3, TCF7L2, TCTN1,
TEAD1, TEAD4, THBS3, THY1, TIMM50, TIRAP, TJP1, TLK2, TM7SF2, TM9SF3, TMEFF2, TMEM119, TMEM134, TMEM138, TMEM141, TMEM179B, TMEM263, TMEM59, TMEM63B, TNC, TNNT1, TNRC6A, TNRC6C, TOMM40, TPD52L2,
TPM1, TPM2, TPRA1, TRAPPC6A, TRIM6, TRIO, TRMT1, TRPM2, TSC1, TSGA10, TSPAN17, TUBB6, TUFM, TXNRD1, UAP1L1, UBE3A, UBP1, UBXN6, UCHL1, UFD1, UGGT1, UMAD1, UNC45A, UPF3A, USF2,
USP11, USP5, USPL1, UTRN, VAV3, VCAN, VCL, VLDLR, VPS18, VPS29, VPS37A, WARS2, WASF3, WDR11, WDR33, WDR89, WDR90, WSB1, YAF2, YBX3, YDJC, YIPF1, YPEL5, ZBTB38, ZCCHC8,
ZDHHC7, ZFAND6, ZGRF1, ZHX3, ZMYND8, ZNF182, ZNF207, ZNF266, ZNF267, ZNF365, ZNF410, ZNF561, ZNF562, ZNF607, ZNF638, ZNF692, ZNF780A, ZNF780B, ZNF880, ZSCAN30, ZSWIM8, ZWINT

Study: PMC9338531
